mmu-miR-20b-5p
Mus musculus, Enrichr library miRTarBase 2017

Set type: experimentally supported targets of a microRNA
Resource: http://mirtarbase.mbc.nctu.edu.tw/

Genes (28):
Hif1a Hipk3 Il10rb Pdp2 Mctp2 Vegfa Cd28 Neurl1b Pcdh10 Nedd4l Timp2 Larp1 Arid4b Mylip St8sia3 Ppp1r3b Fgfr1op2 Fam227a Ubxn2a Morf4l1 Kdm2a Ptp4a2 Ago4 Mef2c Id1
Zbtb41 Zfp148 Irak4
